Organism: Homo sapiens
Source: Harmonizome dataset HPO Gene-Disease Associations
Set type: phenotype
Association: gene-phenotype associations by mapping disease genes to disease phenotypes
Measurement: association by data aggregation

Genes (17):
FUCA1, SUMF1, GUSB, IDS, GNS, MCOLN1, GALNS, RMRP, IDUA, GLB1, HYAL1, HGSNAT, SGSH, GNPTAB, ARSB, NAGLU, PAPSS2

Gene set: abnormality of glycosaminoglycan metabolism
Abnormality of glycosaminoglycan metabolism. (Human Phenotype Ontology, HP_0004371)
Link: http://compbio.charite.de/hpoweb/showterm?id=HP:0004371
